cerebroside transfer activity
Gallus gallus, Gene Ontology annotations

Directly binding to a cerebroside and delivering it either to an acceptor molecule or to a specific location.

Identifier: GO:0140340
Synonyms: cerebroside carrier activity
Parent terms: is a glycolipid transfer activity; is a ceramide transfer activity
Aspect: molecular function
Evidence codes: IEA electronic annotation

Genes annotated directly (1):
- PLTP (phospholipid transfer protein): enables, IEA
